# TULP3

Organism: Homo sapiens
Source: miEAA, miRTarBase mature

microRNAs (16):
- hsa-miR-4770
- hsa-miR-143-3p
- hsa-miR-335-5p
- hsa-miR-4654
- hsa-miR-6088
- hsa-miR-539-5p
- hsa-miR-6769a-5p
- hsa-miR-3614-5p
- hsa-miR-4708-5p
- hsa-miR-92a-2-5p
- hsa-miR-4324
- hsa-miR-93-3p
- hsa-miR-654-5p
- hsa-miR-4769-5p
- hsa-miR-6769b-5p
- hsa-miR-541-3p
